# regulation of cell proliferation involved in heart morphogenesis

Organism: Rattus norvegicus
Source: Gene Ontology annotations
Aspect: biological process
Evidence codes: IEA electronic annotation; ISO sequence orthology

Any process that modulates the frequency, rate or extent of cell proliferation involved in heart morphogenesis.

Genes annotated directly (1):
- Notch1 (notch receptor 1): involved in, IEA

Shown not to apply (1):
- Eng (endoglin): involved in, ISO

Further genes annotated to more specific terms (16):
Sox9, Gng5, Hand2, Bmp10, Pim1, Bmpr2, Hes1, Rbpj, Six1, Tbx1, Ctnnb1, Eya1, Tbx5, Isl1, Smad4, Tbx3

Identifier: GO:2000136
Parent terms: is a regulation of cell population proliferation
Regulates: regulates cell proliferation involved in heart morphogenesis
Child terms with annotated genes: regulation of cardioblast proliferation (11); negative regulation of cell proliferation involved in heart morphogenesis (3); positive regulation of cell proliferation involved in heart morphogenesis (5)
